Organism: Homo sapiens
Source: miEAA, NPInter precursor

microRNAs (2):
hsa-mir-181c, hsa-mir-181d

microRNA set: RP11-428C19.4
